Organism: Candida albicans SC5314
Source: Gene Ontology annotations
Aspect: molecular function
Evidence codes: IBA biological aspect of ancestor

Genes annotated directly (1):
- CAALFM_CR04230WA: enables, IBA

GO term: ribosylnicotinamide kinase activity
Catalysis of the reaction: beta-nicotinamide D-riboside + ATP = beta-nicotinamide D-ribonucleotide + ADP + H+.
Identifier: GO:0050262
Synonyms: nicotinamide riboside kinase activity
Parent terms: is a kinase activity; is a phosphotransferase activity, alcohol group as acceptor
